# cfa-miR-134

Organism: Canis lupus familiaris
Source: miRDB v6.0
Method: targets predicted by MirTarget, scored from 50 to 100; a score above 80 is most likely real

Predicted targets, score 80 to 90 (28):
PALM2AKAP2 HSD17B1 PCSK1 CALCOCO2 ZNF711 MYLK4 LRRC18 PPP1R7 ZBTB5 ANKRD50 MBNL1 BTRC SAMD9L SRSF2 PRLR UNC45A TEX46 CDH12 MRPS21 HSD17B13 IFGGB2 LOC102157101 DGKE RASEF RMND5B
VEZF1 FAXDC2 GRIK2

Predicted targets, score 90 to 100 (10):
- ADAM22 (ADAM metallopeptidase domain 22)
- KLF17 (KLF transcription factor 17)
- LDHA (lactate dehydrogenase A)
- P2RY13 (purinergic receptor P2Y13)
- RPP30 (ribonuclease P/MRP subunit p30)
- SLC23A2 (solute carrier family 23 member 2)
- SLC25A5 (solute carrier family 25 member 5)
- SMN (survival motor neuron)
- TMEM86B (transmembrane protein 86B)
- ZMAT5 (zinc finger matrin-type 5)

Transcript models since retired from RefSeq, score 80 or more (58):
XM_003433561, XM_005615822, XM_005616949, XM_005617216, XM_005617398, XM_005619829, XM_005624621, XM_005624991, XM_005626314, XM_005628465, XM_005628466, XM_005630829, XM_005634577, XM_005634579, XM_005634581, XM_005634582, XM_005634583, XM_005634584, XM_005634585, XM_005634586, XM_005634670, XM_005634671, XM_005634672, XM_005634968, XM_005638700,
XM_005639978, XM_005641407, XM_005641542, XM_005641653, XM_014106490, XM_014106546, XM_014106830, XM_014106831, XM_014111791, XM_014111793, XM_014111794, XM_014111795, XM_014111796, XM_014111877, XM_014111878, XM_014111879, XM_014111880, XM_014111882, XM_014111883, XM_014111884, XM_014112249, XM_014113156, XM_014113157, XM_014113158, XM_014113449,
XM_014116681, XM_014116683, XM_014116684, XM_014118665, XM_531808, XM_539059, XM_539752, XM_861130
